increased glucose binding
Schizosaccharomyces pombe, PomBase single-locus phenotype annotations

A molecular function phenotype in which occurrence of glucose binding by a gene product (usually a protein) in a mutant is increased. The affected gene product may be encoded by the mutated gene, or by a different gene.

Identifier: FYPO:0002246
Parent terms: is a abnormal monosaccharide binding

Genes whose perturbation gives this phenotype (1):
- hxk1 (hexokinase 1): hxk1-S213N (amino_acid_mutation, Not assayed or wild type, Substance quantification) PMID:9790975
